regulation of DNA-templated DNA replication initiation
Escherichia coli K-12, Gene Ontology annotations

Any process that modulates the frequency, rate or extent of initiation of DNA-dependent DNA replication; the process in which DNA becomes competent to replicate. In eukaryotes, replication competence is established in early G1 and lost during the ensuing S phase.

Identifier: GO:0030174
Synonyms: DNA replication licencing; DNA replication licensing; regulation of DNA-dependent DNA replication initiation
Parent terms: is a regulation of DNA-templated DNA replication
Regulates: regulates DNA replication initiation
Child terms with annotated genes: negative regulation of DNA-templated DNA replication initiation (7); positive regulation of DNA-templated DNA replication initiation (3)
Aspect: biological process
Evidence codes: NAS non-traceable author statement

Genes annotated directly (3):
- dnaN (beta sliding clamp): involved in, NAS PMID:21708944
- hda (inibitor of reinitiation of DNA replication): involved in, NAS PMID:21708944
- dnaA (chromosomal replication initiator protein DnaA): involved in, NAS PMID:21708944

Complexes and other annotated entities (1):
- Regulatory inactivation of dnaA (RIDA) complex: involved in, NAS PMID:21708944

Further genes annotated to more specific terms (6):
- diaA (DnaA initiator-associating protein DiaA)
- argP (DNA-binding transcriptional dual regulator ArgP)
- rplB (50S ribosomal subunit protein L2)
- seqA (negative modulator of initiation of replication)
- holC (DNA polymerase III subunit chi)
- dps (DNA protection during starvation protein)
